ZEB1 (zinc finger E-box binding homeobox 1)
Homo sapiens, ChEA3 tissue library, liver

Content: genes co-expressed with the factor in samples of this tissue

Co-expressed genes (300):
CDH13, NAV1, COL6A3, COL6A2, GPR176, CLMP, COL6A1, TNC, P4HA3, MMP2, XYLT1, POPDC1, KCNK2, AKT3, DDR2, PCDHGA12, MMP14, FMNL3, IGFBP5, NRP1, SGIP1, RAI14, RPSAP52, SRPX2, CEP170,
SYT11, PRRX1, JCAD, FGF7, HRH1, HAS2, ADAMTSL1, APCDD1L, ITGA5, LTBP1, TPM4, WNT5B, TNFRSF10D, RHOQ, CLIC4, LPAR1, NT5E, SPRED1, GFPT2, GALNT15, TSHZ3, MICAL2, CLIP3, EDIL3, CD44,
CTHRC1, RFX8, LOXL2, KIRREL1, VIM, EMILIN1, PPP1R18, FAP, CYBRD1, MXRA7, LTBP2, VEGFC, SPRED3, BDKRB1, CHN1, TWIST2, GNB4, DCN, ITPRIPL2, ANGPTL2, FOXD1, PALLD, PCDHGA11, RASSF8, FMN2,
LGALS1, CCN4, ITGA2, WDR47, TGFBI, TPM2, ADAM12, PARVA, AXL, SPOCD1, RHOJ, TMEM158, PDLIM4, SPOCK1, POSTN, PRDM8, SIX1, POPDC3, KLF7, ELK3, ARHGAP22, ALDH1L2, ADAMTS14, PAPPA, BDNF,
STC1, RCN3, COL8A1, DIXDC1, RGMB, PTPRG, TIMP1, COL5A2, SMURF2, SACS, BAALC, ADGRL4, IL24, GAS1, FRMD6, LUZP1, AFAP1, FN1, TBX2, S1PR3, TMTC1, SULF1, STX6, CACNA2D1, DZIP1,
PCDHGB7, SYDE1, CAVIN1, SGCB, ADAM19, INHBA, HTRA3, TIMP2, MAP1A, SPRY4, PCOLCE, EMP1, TWSG1, SH3PXD2B, MYO5A, CACNA1C, AK5, FBXO32, INSYN2B, SOCS5, FOXC2, OLAH, TGFB1I1, SMAD3, ARHGAP31,
HOXB2, SH3RF3, NLGN4Y, CAMK1G, PRKD3, CTTNBP2NL, DIRAS1, KIAA1549L, MEX3B, PIANP, PDGFRA, EFEMP2, NES, FOXL1, PEA15, CORO2B, PLAT, RAB23, NTM, ADAMTS2, ITGB1, TRHDE, SNTB2, TMEM35A, GNG12,
BMPR2, ITGA10, ABL2, ADPRHL1, CAMSAP2, ARSJ, CPT1C, WLS, DNAJC18, EPHB2, DNAH10, SSPN, ERMN, NOTCH3, CSPG4, LAYN, DSE, CNTNAP1, SSH1, SLFN5, MROH9, GPR173, NRP2, PXDN, SH3PXD2A,
HSPG2, ITGA11, CUL4B, IKBIP, SHANK1, RFLNB, PCDH18, SVIL, AC008522.1, F2R, GLI2, MRC2, SCARF2, SERPINE1, LRRC49, NALF1, MSRB3, HOXA5, FMN1, MARCHF4, MMP3, HIC1, CALU, HSPB2, LARP6,
ADGRA2, COL16A1, SHC3, PHLDB1, BCL6B, PCDHGC3, SIX4, POFUT4, SSC5D, CDH11, APOD, TMEM119, TMEM255B, GALNT5, FOXF1, PI15, STK38L, GLT8D2, CEMIP, LRRC8C, PPM1AP1, CFAP96, RPL7AP28, DNAAF9, DKK3,
MYL9, DLG4, ZNF469, NXPE3, LIMS4, SASH1, SMTN, ITPRIP, SYNC, IFNE, WWTR1, THBS2, P3H3, COL12A1, LOXL1, FZD6, MTHFD1L, ARMC9, BDKRB2, MDGA1, SLFN12, NFIX, ZNF560, C14orf132, ACTN1,
ANO4, TANC2, RP11-540B6.3, RP11-404P21.8, RP11-382A20.3, TRAM2, SMIM43, TAGLN, ADAMTS7, KLF17, SLC4A7, ITGBL1, TRIO, CSGALNACT2, TWIST1, FRMD4A, UCHL1, FLT1, DENND5A, FGF2, ARL10, COL1A1, HOXA7, NALCN, FGF5
